Organism: Rattus norvegicus
Source: Alliance of Genome Resources disease annotations
Evidence codes: IEA electronic annotation

Associated genes (2):
- Trappc2 (trafficking protein particle complex subunit 2): implicated via orthology, IEA based on TRAPPC2 (Hsa), TRS20 (Sce)
- Trappc2b (trafficking protein particle complex 2B): implicated via orthology, IEA based on TRAPPC2 (Hsa), TRS20 (Sce)

Disease: X-linked spondyloepiphyseal dysplasia tarda
A spondyloepiphyseal dysplasia that is characterized by impaired growth of bones of the spine and the ends of long bones in the arms and legs and has material basis in mutation in the SEDL gene on chromosome Xp22.
Identifier: DOID:0080362
Synonyms: SED tarda, X-linked; X-linked SED; X-linked SEDT
Parent terms: is a spinal disease; is a X-linked recessive disease; is a spondyloepiphyseal dysplasia tarda
